# Lipid Metabolism Pathway

Organism: Homo sapiens
Source: miEAA, miRPathDB WikiPathways mature

microRNAs (32):
hsa-miR-126-3p, hsa-miR-184, hsa-miR-196b-5p, hsa-miR-19a-3p, hsa-miR-22-3p, hsa-miR-29b-3p, hsa-miR-29c-3p, hsa-miR-324-3p, hsa-miR-326, hsa-miR-365a-3p, hsa-miR-3690, hsa-miR-378a-3p, hsa-miR-378b, hsa-miR-378c, hsa-miR-378d, hsa-miR-378e, hsa-miR-378f, hsa-miR-378h, hsa-miR-378i, hsa-miR-422a, hsa-miR-424-5p, hsa-miR-4638-3p, hsa-miR-4761-5p, hsa-miR-494-3p, hsa-miR-497-5p,
hsa-miR-6740-3p, hsa-miR-6838-5p, hsa-miR-708-5p, hsa-miR-7152-5p, hsa-miR-744-5p, hsa-miR-7844-5p, hsa-miR-7845-5p
